Organism: Mus musculus
Source: miEAA, miRWalk Diseases mature

microRNAs (3):
- mmu-miR-132-3p
- mmu-miR-132-5p
- mmu-miR-134-5p

microRNA set: Nervous System Diseases
